Organism: Xenopus tropicalis
Source: Alliance of Genome Resources disease annotations
Evidence codes: IEA electronic annotation

Associated genes (1):
- ddc (dopa decarboxylase): implicated via orthology, IEA based on DDC (Hsa), Ddc (Mmu)

Disease: aromatic L-amino acid decarboxylase deficiency
An inherited metabolic disorder that is characterized by reduced production of serotonin and dopamine resulting in hypotonia, hypokinesia, ptosis oculogyric crises, and signs of autonomic dysfunction, and has material basis in autosomal recessive inheritance of homozygous or compound heterozygous mutation in the dopa decarboxylase gene (DDC) on chromosome 7p12.
Identifier: DOID:0090123
Synonyms: AADCD; AADC deficiency; aromatic amino acid decarboxylase deficiency; DDC deficiency; deficiency of aromatic-L-amino-acid decarboxylase; DOPA decarboxylase deficiency
Parent terms: is a amino acid metabolic disorder
